Disease: Ventricular Arrhythmia by ECG Finding
Species: Homo sapiens
Database: DisGeNET, all sources
UMLS: C0344424
Class: Laboratory or Test Result

Score 0.1 to 0.3 (17):
- SLC25A4 (solute carrier family 25 member 4)
- CACNA1C (calcium voltage-gated channel subunit alpha1 C)
- CAV3 (caveolin 3)
- DSC2 (desmocollin 2)
- DTNA (dystrobrevin alpha)
- GYG1 (glycogenin 1)
- JUP (junction plakoglobin)
- LMNA (lamin A/C)
- PKP2 (plakophilin 2)
- PLN (phospholamban)
- POLG (DNA polymerase gamma, catalytic subunit)
- RYR2 (ryanodine receptor 2)
- TGFB3 (transforming growth factor beta 3)
- POLG2 (DNA polymerase gamma 2, accessory subunit)
- RRM2B (ribonucleotide reductase regulatory TP53 inducible subunit M2B)
- TWNK (twinkle mtDNA helicase)
- CDH23 (cadherin related 23)
